Organism: Schizosaccharomyces pombe
Source: PomBase single-locus phenotype annotations

Genes whose perturbation gives this phenotype (5):
- klp6 (kinesin-8 family plus-end directed microtubule motor Klp6): klp5N/klp6C (fusion_or_chimera, Not assayed or wild type, microscopy) PMID:18799626
- tea2 (kinesin family plus-end directed microtubule motor Tea2): tea2delta (deletion, microscopy) PMID:36633091
- pka1 (cAMP-dependent protein kinase catalytic subunit Pka1): pka1delta (deletion, microscopy) PMID:26443240
- dnm1 (dynamin-related GTPase Dnm1): dnm1delta (deletion, microscopy) PMID:36633091
- klp8 (kinesin-like protein Klp8): klp8+ (wild_type, Overexpression, microscopy) PMID:31276301

Phenotype: decreased rate of cytoplasmic microtubule depolymerization during vegetative growth
A microtubule cytoskeleton organization phenotype observed in the vegetative growth phase of the life cycle in which cytoplasmic microtubule depolymerization, i.e. the removal of tubulin dimers from a cytoplasmic microtubule during interphase of the mitotic cell cycle, occurs at a lower rate, or speed, than normal.
Identifier: FYPO:0003190
Synonyms: decreased interphase microtubule depolymerization rate; decreased rate of cytoplasmic microtubule depolymerization during mitotic interphase; decreased rate of interphase cytoplasmic microtubule depolymerization; decreased rate of interphase microtubule depolymerisation; decreased rate of interphase microtubule depolymerization during vegetative growth; reduced rate of interphase microtubule depolymerization
Parent terms: is a decreased rate of microtubule depolymerization during vegetative growth
